Organism: Arabidopsis thaliana
Source: Gene Ontology annotations
Aspect: biological process
Evidence codes: IBA biological aspect of ancestor; IEA electronic annotation; IMP mutant phenotype

Genes annotated directly (12):
- AT1G19290 (Pentatricopeptide repeat (PPR) superfamily protein): involved in, IMP PMID:24958715; IBA
- AT1G52620 (Pentatricopeptide repeat (PPR) superfamily protein): acts upstream of or within, IMP PMID:28332713 | involved in, IBA
- AT1G66345 (Pentatricopeptide repeat (PPR) superfamily protein): acts upstream of or within, IMP PMID:30053059 | involved in, IEA
- AT2G28050 (Pentatricopeptide repeat (PPR) superfamily protein): involved in, IEA
- AT2G46050 (Pentatricopeptide repeat (PPR-like) superfamily protein): acts upstream of or within, IMP PMID:29216369
- AT3G16010 (Pentatricopeptide repeat (PPR-like) superfamily protein): acts upstream of or within, IMP PMID:30053059 | involved in, IBA
- AT3G48810 (Pentatricopeptide repeat (PPR) superfamily protein): involved in, IMP PMID:24958715; IBA
- AT4G01400 (oligomeric golgi complex subunit-like protein): acts upstream of or within, IMP PMID:30053059
- AT4G02820 (Pentatricopeptide repeat (PPR) superfamily protein): involved in, IMP PMID:35262740; IBA
- AT5G14580 (polyribonucleotide nucleotidyltransferase): involved in, IMP PMID:16537927
- AT5G64950: acts upstream of or within, IMP PMID:30059532
- MEF29 (Pentatricopeptide repeat (PPR) superfamily protein): acts upstream of or within, IMP PMID:22319053

Genes annotated directly: involved in, IBA (19):
- AT1G02150 (Tetratricopeptide repeat (TPR)-like superfamily protein)
- AT1G02370 (Tetratricopeptide repeat (TPR)-like superfamily protein)
- AT1G07590 (Tetratricopeptide repeat (TPR)-like superfamily protein)
- AT1G15480 (Tetratricopeptide repeat (TPR)-like superfamily protein)
- AT1G28000 (Pentatricopeptide repeat (PPR) superfamily protein)
- AT1G28020 (Tetratricopeptide repeat (TPR)-like superfamily protein)
- AT1G60770 (Tetratricopeptide repeat (TPR)-like superfamily protein)
- AT2G20710 (Tetratricopeptide repeat (TPR)-like superfamily protein)
- AT3G11350 (Pentatricopeptide repeat (PPR) superfamily protein)
- AT3G11380 (Pentatricopeptide repeat (PPR) superfamily protein)
- AT3G15590 (Tetratricopeptide repeat (TPR)-like superfamily protein)
- AT4G01990 (Tetratricopeptide repeat (TPR)-like superfamily protein)
- AT4G21705 (Tetratricopeptide repeat (TPR)-like superfamily protein)
- AT5G09450 (Tetratricopeptide repeat (TPR)-like superfamily protein)
- AT5G27460 (Tetratricopeptide repeat (TPR)-like superfamily protein)
- AT5G61400 (Pentatricopeptide repeat (PPR) superfamily protein)
- EMB3101 (Tetratricopeptide repeat (TPR)-like superfamily protein)
- PPR596 (PENTATRICOPEPTIDE REPEAT 596)
- RAP (RAP)

Further genes annotated to more specific terms (23):
TRZ3, AT2G13440, AT1G12300, AT5G04050, ATSUV3, AT5G46920, GR-RBP2, MTSSB, AT1G62910, AT4G28010, AT4G19440, AT4G27340, RIF10, AT5G64710, AT1G74350, AT4G36390, nMAT1, AT4G15640, AT3G27550, AT2G17580, AT5G39840, EMB2794, TRZ4

GO term: mitochondrial RNA processing
The conversion of a primary RNA molecule transcribed from a mitochondrial genome into one or more mature RNA molecules; occurs in the mitochondrion.
Identifier: GO:0000963
Parent terms: is a RNA processing; is a mitochondrial gene expression; part of mitochondrial RNA metabolic process
Child terms with annotated genes: mitochondrial RNA 5'-end processing (1); mitochondrial RNA 3'-end processing (7); mitochondrial mRNA processing (12); mitochondrial tRNA processing (5); mitochondrial mRNA polyadenylation (1); mitochondrial polycistronic RNA processing (1)
